Disease: chromosome 15q13.3 microdeletion syndrome
Species: Homo sapiens
Database: Alliance of Genome Resources disease annotations
Description: A chromosomal deletion syndrome that is characterized by intellectual dsability, developmental delay, autism spectrum disorder and seizure, has material basis in autosomal dominant inheritance of partial deletion of the long arm of chromosome 15.
Identifier: DOID:0060394
Synonyms: 15q13.3 microdeletion; 15q13.3 microdeletion syndrome; chromosome 15q13.3 deletion syndrome
Parent terms: is a chromosomal deletion syndrome; is a intellectual disability; is a visual epilepsy
Evidence codes: IEA electronic annotation

Associated genes (5):
- OTUD7A (OTU deubiquitinase 7A): implicated via orthology, IEA based on Otud7a (Mmu)
- TRPM7 (transient receptor potential cation channel subfamily M member 7): implicated via orthology, IEA based on Trpm (Dme)
- TRPM1 (transient receptor potential cation channel subfamily M member 1): implicated via orthology, IEA based on Trpm (Dme)
- TRPM3 (transient receptor potential cation channel subfamily M member 3): implicated via orthology, IEA based on Trpm (Dme)
- TRPM6 (transient receptor potential cation channel subfamily M member 6): implicated via orthology, IEA based on Trpm (Dme)
